GO0060022 hard palate development
Homo sapiens, miEAA, miRWalk GO mature

microRNAs (11):
hsa-miR-26b-5p, hsa-miR-128-3p, hsa-miR-335-5p, hsa-miR-181c-3p, hsa-miR-148b-3p, hsa-miR-339-5p, hsa-miR-204-5p, hsa-miR-215-5p, hsa-miR-16-5p, hsa-miR-21-5p, hsa-miR-192-5p
